Pathway: urea degradation
Species: Saccharomyces cerevisiae
Database: YeastCyc, ConsensusPathDB

Genes (1):
DUR12
